neurodevelopmental disorder with microcephaly, movement abnormalities, and seizures
Homo sapiens, GenCC gene-disease validity submissions

Identifier: MONDO:0859282

Genes (1):
- CHKA (choline kinase alpha): limited (autosomal recessive, Ambry Genetics); strong (autosomal recessive, Labcorp Genetics (formerly Invitae)) PMID:35202461; moderate (autosomal recessive, G2P) PMID:35202461
